Organism: Homo sapiens
Source: Rat Genome Database disease ontology annotations
Evidence codes: IAGP association of genotype and phenotype

Genes annotated directly (1):
- MECR (mitochondrial trans-2-enoyl-CoA reductase): IAGP from OMIM; IAGP from ClinVar PMID:17576681; IAGP from ClinVar PMID:25741868

Disease: Optic Atrophy 16
An autosomal recessive disorder characterized by a Leber hereditary optic neuropathy (LHON)-like isolated optic neuropathy and mild sensorineural hearing impairment. Caused by homozygous mutation in the MECR gene on chromosome 1p35.
Identifier: DOID:9004908
Synonyms: OPA16
Parent terms: is a Hereditary Optic Atrophies
